USP7 (ubiquitin specific peptidase 7)
Homo sapiens, TransmiR v3, ChIP-seq

Level 1: binding at a predicted promoter (253):
hsa-mir-4514, hsa-mir-4477b, hsa-mir-9-1, hsa-mir-3650, hsa-mir-12135, hsa-mir-99b, hsa-mir-200a, hsa-mir-6505, hsa-mir-4678, hsa-mir-5696, hsa-mir-5571, hsa-mir-1538, hsa-mir-1179, hsa-mir-4329, hsa-mir-21, hsa-mir-604, hsa-mir-938, hsa-mir-128-2, hsa-mir-5703, hsa-mir-6089-1, hsa-mir-3197, hsa-mir-10523, hsa-mir-548o, hsa-mir-2355, hsa-mir-4446,
hsa-mir-3940, hsa-mir-1206, hsa-mir-564, hsa-mir-6129, hsa-mir-3180-3, hsa-mir-10396a, hsa-mir-4441, hsa-mir-4692, hsa-mir-4669, hsa-mir-3714, hsa-mir-5693, hsa-mir-10393, hsa-mir-6753, hsa-mir-183, hsa-mir-125a, hsa-mir-12114, hsa-mir-8078, hsa-mir-4310, hsa-mir-4638, hsa-mir-23a, hsa-mir-5680, hsa-mir-1199, hsa-mir-320e, hsa-mir-195, hsa-mir-3199-1,
hsa-mir-138-1, hsa-mir-12122, hsa-mir-1234, hsa-mir-6754, hsa-mir-3159, hsa-mir-4265, hsa-mir-6080, hsa-mir-4674, hsa-mir-1843, hsa-mir-4712, hsa-mir-8076, hsa-mir-4466, hsa-mir-6796, hsa-mir-10397, hsa-mir-3180-2, hsa-mir-3134, hsa-mir-4716, hsa-mir-27a, hsa-mir-330, hsa-mir-4442, hsa-mir-132, hsa-mir-3908, hsa-mir-10392, hsa-mir-8065, hsa-mir-4726,
hsa-mir-5188, hsa-mir-548u, hsa-mir-6513, hsa-let-7e, hsa-mir-4736, hsa-mir-1271, hsa-mir-3184, hsa-mir-5704, hsa-mir-12129, hsa-mir-24-2, hsa-mir-129-2, hsa-mir-603, hsa-mir-3913-1, hsa-mir-7114, hsa-mir-4513, hsa-mir-6805, hsa-mir-12133, hsa-mir-3649, hsa-mir-616, hsa-mir-4530, hsa-mir-5692c-2, hsa-mir-6757, hsa-mir-4754, hsa-mir-7-3, hsa-mir-26a-1,
hsa-mir-5698, hsa-mir-4536-1, hsa-mir-4256, hsa-mir-8082, hsa-mir-200b, hsa-mir-4697, hsa-mir-339, hsa-mir-3921, hsa-mir-3124, hsa-mir-5002, hsa-mir-4322, hsa-mir-320b-1, hsa-mir-582, hsa-mir-3180-1, hsa-mir-4520-2, hsa-mir-6090, hsa-mir-1272, hsa-mir-1184-1, hsa-mir-137, hsa-mir-4794, hsa-mir-3126, hsa-mir-639, hsa-mir-4433a, hsa-mir-3180-5, hsa-mir-101-1,
hsa-mir-1285-2, hsa-mir-342, hsa-mir-3678, hsa-mir-661, hsa-mir-197, hsa-mir-6784, hsa-mir-4753, hsa-mir-4469, hsa-mir-11400, hsa-mir-4487, hsa-mir-151b, hsa-mir-219a-1, hsa-mir-10394, hsa-mir-548f-3, hsa-mir-6859-2, hsa-mir-4728, hsa-mir-4731, hsa-mir-6880, hsa-mir-12130, hsa-mir-5584, hsa-mir-9-3, hsa-mir-4440, hsa-mir-6131, hsa-mir-5191, hsa-mir-6737,
hsa-mir-3191, hsa-mir-6073, hsa-mir-1470, hsa-mir-3919, hsa-mir-12127, hsa-mir-7845, hsa-mir-4505, hsa-mir-4672, hsa-mir-4425, hsa-mir-1207, hsa-mir-4665, hsa-mir-3190, hsa-mir-3913-2, hsa-mir-1184-2, hsa-mir-3928, hsa-mir-6770-2, hsa-mir-6529, hsa-mir-642a, hsa-mir-3174, hsa-mir-5186, hsa-mir-6782, hsa-mir-4464, hsa-mir-3188, hsa-mir-1225, hsa-mir-648,
hsa-mir-548ak, hsa-mir-4486, hsa-mir-1302-3, hsa-mir-1184-3, hsa-mir-6083, hsa-mir-1301, hsa-mir-1302-2, hsa-mir-378i, hsa-mir-4793, hsa-mir-7-2, hsa-mir-4660, hsa-mir-4710, hsa-mir-5684, hsa-mir-563, hsa-mir-3180-4, hsa-mir-6511a-2, hsa-mir-568, hsa-mir-429, hsa-mir-96, hsa-mir-6842, hsa-mir-4757, hsa-mir-4800, hsa-mir-9-2, hsa-mir-3671, hsa-mir-9903,
hsa-mir-1243, hsa-mir-4516, hsa-mir-212, hsa-mir-2682, hsa-mir-6883, hsa-mir-10395, hsa-mir-2467, hsa-mir-130a, hsa-mir-1302-10, hsa-mir-4734, hsa-mir-12124, hsa-mir-1302-9, hsa-mir-497, hsa-mir-4733, hsa-mir-4783, hsa-mir-3178, hsa-mir-12119, hsa-mir-3183, hsa-mir-4737, hsa-mir-3661, hsa-mir-4488, hsa-mir-4437, hsa-mir-718, hsa-mir-5004, hsa-mir-1915,
hsa-mir-4508, hsa-mir-548t, hsa-mir-5087, hsa-mir-4522, hsa-mir-9983, hsa-mir-1913, hsa-mir-4267, hsa-mir-6736, hsa-mir-11401, hsa-mir-146b, hsa-mir-6823, hsa-mir-3143, hsa-mir-670, hsa-mir-3927, hsa-mir-126, hsa-mir-190a, hsa-mir-3648-2, hsa-mir-4746, hsa-mir-12136, hsa-mir-7112, hsa-mir-10398, hsa-mir-10a, hsa-mir-10399, hsa-mir-3665, hsa-mir-3132,
hsa-mir-4536-2, hsa-mir-1205, hsa-mir-139

Level 2: binding at a promoter supported by high-throughput data (701):
hsa-let-7a-1, hsa-let-7d, hsa-let-7f-1, hsa-let-7f-2, hsa-let-7g, hsa-let-7i, hsa-mir-101-2, hsa-mir-103a-1, hsa-mir-103a-2, hsa-mir-106b, hsa-mir-107, hsa-mir-1178, hsa-mir-1180, hsa-mir-1181, hsa-mir-1182, hsa-mir-1183, hsa-mir-1200, hsa-mir-1203, hsa-mir-1204, hsa-mir-1226, hsa-mir-1227, hsa-mir-1229, hsa-mir-1231, hsa-mir-1233-1, hsa-mir-1233-2,
hsa-mir-1236, hsa-mir-1237, hsa-mir-1238, hsa-mir-1244-1, hsa-mir-1248, hsa-mir-1249, hsa-mir-1253, hsa-mir-1254-1, hsa-mir-1255a, hsa-mir-1255b-2, hsa-mir-1256, hsa-mir-1268b, hsa-mir-1273c, hsa-mir-1273d, hsa-mir-1273f, hsa-mir-1273g, hsa-mir-1273h, hsa-mir-1276, hsa-mir-1277, hsa-mir-1278, hsa-mir-128-1, hsa-mir-1281, hsa-mir-1284, hsa-mir-1285-1, hsa-mir-1288,
hsa-mir-1289-1, hsa-mir-1290, hsa-mir-1291, hsa-mir-1292, hsa-mir-1293, hsa-mir-1294, hsa-mir-1296, hsa-mir-1302-11, hsa-mir-1302-4, hsa-mir-1303, hsa-mir-1304, hsa-mir-1306, hsa-mir-1307, hsa-mir-130b, hsa-mir-1322, hsa-mir-1343, hsa-mir-140, hsa-mir-147b, hsa-mir-148a, hsa-mir-149, hsa-mir-150, hsa-mir-1537, hsa-mir-1539, hsa-mir-155, hsa-mir-15a,
hsa-mir-15b, hsa-mir-16-1, hsa-mir-16-2, hsa-mir-17, hsa-mir-1825, hsa-mir-185, hsa-mir-186, hsa-mir-188, hsa-mir-18a, hsa-mir-1908, hsa-mir-1909, hsa-mir-191, hsa-mir-1910, hsa-mir-1914, hsa-mir-193a, hsa-mir-193b, hsa-mir-1976, hsa-mir-198, hsa-mir-19a, hsa-mir-19b-1, hsa-mir-20a, hsa-mir-210, hsa-mir-2110, hsa-mir-2276, hsa-mir-2277,
hsa-mir-2278, hsa-mir-23b, hsa-mir-24-1, hsa-mir-25, hsa-mir-26a-2, hsa-mir-26b, hsa-mir-27b, hsa-mir-28, hsa-mir-2861, hsa-mir-2909, hsa-mir-29b-2, hsa-mir-29c, hsa-mir-301a, hsa-mir-301b, hsa-mir-3064, hsa-mir-30b, hsa-mir-30c-1, hsa-mir-30d, hsa-mir-30e, hsa-mir-31, hsa-mir-3115, hsa-mir-3120, hsa-mir-3121, hsa-mir-3122, hsa-mir-3125,
hsa-mir-3127, hsa-mir-3128, hsa-mir-3130-2, hsa-mir-3133, hsa-mir-3135a, hsa-mir-3136, hsa-mir-3137, hsa-mir-3138, hsa-mir-3140, hsa-mir-3146, hsa-mir-3150a, hsa-mir-3151, hsa-mir-3153, hsa-mir-3155a, hsa-mir-3157, hsa-mir-3160-1, hsa-mir-3161, hsa-mir-3162, hsa-mir-3163, hsa-mir-3165, hsa-mir-3170, hsa-mir-3173, hsa-mir-3175, hsa-mir-3176, hsa-mir-3177,
hsa-mir-3179-1, hsa-mir-3179-4, hsa-mir-3181, hsa-mir-3192, hsa-mir-3193, hsa-mir-3196, hsa-mir-3198-1, hsa-mir-3199-2, hsa-mir-32, hsa-mir-3200, hsa-mir-3202-1, hsa-mir-320a, hsa-mir-320b-2, hsa-mir-324, hsa-mir-326, hsa-mir-335, hsa-mir-33a, hsa-mir-33b, hsa-mir-340, hsa-mir-345, hsa-mir-3605, hsa-mir-3607, hsa-mir-3609, hsa-mir-3610, hsa-mir-3611,
hsa-mir-3613, hsa-mir-3614, hsa-mir-3615, hsa-mir-3618, hsa-mir-362, hsa-mir-3620, hsa-mir-3651, hsa-mir-3652, hsa-mir-3653, hsa-mir-3654, hsa-mir-3655, hsa-mir-3656, hsa-mir-3657, hsa-mir-3658, hsa-mir-365a, hsa-mir-365b, hsa-mir-3662, hsa-mir-3677, hsa-mir-3679, hsa-mir-3680-1, hsa-mir-3680-2, hsa-mir-3684, hsa-mir-3688-2, hsa-mir-3691, hsa-mir-3692,
hsa-mir-378a, hsa-mir-378d-2, hsa-mir-378e, hsa-mir-378g, hsa-mir-378j, hsa-mir-3909, hsa-mir-3912, hsa-mir-3916, hsa-mir-3917, hsa-mir-3922, hsa-mir-3926-1, hsa-mir-3935, hsa-mir-3936, hsa-mir-3939, hsa-mir-3941, hsa-mir-3942, hsa-mir-3944, hsa-mir-3960, hsa-mir-3973, hsa-mir-3975, hsa-mir-3978, hsa-mir-423, hsa-mir-424, hsa-mir-425, hsa-mir-4257,
hsa-mir-4258, hsa-mir-4263, hsa-mir-4285, hsa-mir-4292, hsa-mir-4295, hsa-mir-4306, hsa-mir-4308, hsa-mir-4315-1, hsa-mir-4315-2, hsa-mir-4323, hsa-mir-4326, hsa-mir-4422, hsa-mir-4424, hsa-mir-4434, hsa-mir-4438, hsa-mir-4439, hsa-mir-4444-1, hsa-mir-4448, hsa-mir-4449, hsa-mir-4453, hsa-mir-4457, hsa-mir-4459, hsa-mir-4461, hsa-mir-4467, hsa-mir-4470,
hsa-mir-4473, hsa-mir-4474, hsa-mir-4479, hsa-mir-4480, hsa-mir-4482, hsa-mir-4485, hsa-mir-4489, hsa-mir-4498, hsa-mir-4499, hsa-mir-449a, hsa-mir-449b, hsa-mir-449c, hsa-mir-4504, hsa-mir-450a-1, hsa-mir-450a-2, hsa-mir-450b, hsa-mir-4511, hsa-mir-4512, hsa-mir-4515, hsa-mir-4517, hsa-mir-4519, hsa-mir-4523, hsa-mir-4526, hsa-mir-4534, hsa-mir-454,
hsa-mir-4633, hsa-mir-4635, hsa-mir-4637, hsa-mir-4639, hsa-mir-4640, hsa-mir-4641, hsa-mir-4642, hsa-mir-4644, hsa-mir-4646, hsa-mir-4647, hsa-mir-4648, hsa-mir-4651, hsa-mir-4653, hsa-mir-4654, hsa-mir-4655, hsa-mir-4657, hsa-mir-4658, hsa-mir-4659a, hsa-mir-4663, hsa-mir-4666a, hsa-mir-4667, hsa-mir-4668, hsa-mir-4671, hsa-mir-4673, hsa-mir-4676,
hsa-mir-4677, hsa-mir-4680, hsa-mir-4681, hsa-mir-4684, hsa-mir-4685, hsa-mir-4687, hsa-mir-4688, hsa-mir-4695, hsa-mir-4698, hsa-mir-4700, hsa-mir-4706, hsa-mir-4707, hsa-mir-4709, hsa-mir-4714, hsa-mir-4720, hsa-mir-4721, hsa-mir-4722, hsa-mir-4723, hsa-mir-4724, hsa-mir-4725, hsa-mir-4727, hsa-mir-4729, hsa-mir-4730, hsa-mir-4738, hsa-mir-4741,
hsa-mir-4742, hsa-mir-4744, hsa-mir-4745, hsa-mir-4747, hsa-mir-4748, hsa-mir-4749, hsa-mir-4750, hsa-mir-4751, hsa-mir-4755, hsa-mir-4761, hsa-mir-4762, hsa-mir-4765, hsa-mir-4766, hsa-mir-4769, hsa-mir-4771-2, hsa-mir-4774, hsa-mir-4775, hsa-mir-4777, hsa-mir-4779, hsa-mir-4781, hsa-mir-4782, hsa-mir-4784, hsa-mir-4785, hsa-mir-4786, hsa-mir-4787,
hsa-mir-4795, hsa-mir-4796, hsa-mir-4797, hsa-mir-4799, hsa-mir-4804, hsa-mir-484, hsa-mir-491, hsa-mir-4999, hsa-mir-499a, hsa-mir-5000, hsa-mir-5001, hsa-mir-5003, hsa-mir-5006, hsa-mir-5009, hsa-mir-500a, hsa-mir-500b, hsa-mir-501, hsa-mir-5010, hsa-mir-502, hsa-mir-503, hsa-mir-5047, hsa-mir-505, hsa-mir-5088, hsa-mir-5089, hsa-mir-5090,
hsa-mir-5091, hsa-mir-5094, hsa-mir-5095, hsa-mir-5096, hsa-mir-5187, hsa-mir-5190, hsa-mir-5192, hsa-mir-5194, hsa-mir-532, hsa-mir-542, hsa-mir-544b, hsa-mir-548a-3, hsa-mir-548aa-2, hsa-mir-548ac, hsa-mir-548al, hsa-mir-548an, hsa-mir-548aq, hsa-mir-548ar, hsa-mir-548as, hsa-mir-548at, hsa-mir-548au, hsa-mir-548aw, hsa-mir-548b, hsa-mir-548bb, hsa-mir-548c,
hsa-mir-548d-1, hsa-mir-548e, hsa-mir-548h-1, hsa-mir-548j, hsa-mir-548k, hsa-mir-548l, hsa-mir-548n, hsa-mir-548o-2, hsa-mir-548p, hsa-mir-548s, hsa-mir-550a-1, hsa-mir-550a-2, hsa-mir-550a-3, hsa-mir-551a, hsa-mir-551b, hsa-mir-553, hsa-mir-555, hsa-mir-556, hsa-mir-558, hsa-mir-5581, hsa-mir-5582, hsa-mir-5585, hsa-mir-5586, hsa-mir-5587, hsa-mir-562,
hsa-mir-566, hsa-mir-5682, hsa-mir-5687, hsa-mir-569, hsa-mir-5690, hsa-mir-5695, hsa-mir-5697, hsa-mir-5706, hsa-mir-576, hsa-mir-5787, hsa-mir-579, hsa-mir-580, hsa-mir-581, hsa-mir-583, hsa-mir-586, hsa-mir-588, hsa-mir-589, hsa-mir-590, hsa-mir-591, hsa-mir-593, hsa-mir-597, hsa-mir-600, hsa-mir-601, hsa-mir-607, hsa-mir-6070,
hsa-mir-6075, hsa-mir-6079, hsa-mir-608, hsa-mir-6081, hsa-mir-6084, hsa-mir-611, hsa-mir-612, hsa-mir-6124, hsa-mir-6125, hsa-mir-613, hsa-mir-6132, hsa-mir-6133, hsa-mir-6165, hsa-mir-619, hsa-mir-620, hsa-mir-621, hsa-mir-623, hsa-mir-624, hsa-mir-625, hsa-mir-626, hsa-mir-627, hsa-mir-628, hsa-mir-629, hsa-mir-630, hsa-mir-632,
hsa-mir-634, hsa-mir-635, hsa-mir-636, hsa-mir-637, hsa-mir-638, hsa-mir-640, hsa-mir-641, hsa-mir-643, hsa-mir-644a, hsa-mir-647, hsa-mir-6501, hsa-mir-6504, hsa-mir-6506, hsa-mir-6508, hsa-mir-6509, hsa-mir-6511a-1, hsa-mir-6511b-1, hsa-mir-6511b-2, hsa-mir-6512, hsa-mir-6514, hsa-mir-6515, hsa-mir-6516, hsa-mir-652, hsa-mir-658, hsa-mir-659,
hsa-mir-660, hsa-mir-664a, hsa-mir-664b, hsa-mir-671, hsa-mir-6717, hsa-mir-6719, hsa-mir-6726, hsa-mir-6727, hsa-mir-6728, hsa-mir-6729, hsa-mir-6731, hsa-mir-6732, hsa-mir-6733, hsa-mir-6734, hsa-mir-6735, hsa-mir-6738, hsa-mir-6739, hsa-mir-6740, hsa-mir-6741, hsa-mir-6742, hsa-mir-6743, hsa-mir-6745, hsa-mir-6746, hsa-mir-6748, hsa-mir-6749,
hsa-mir-6750, hsa-mir-6751, hsa-mir-6752, hsa-mir-6755, hsa-mir-6758, hsa-mir-6759, hsa-mir-6761, hsa-mir-6762, hsa-mir-6763, hsa-mir-6764, hsa-mir-6766, hsa-mir-6767, hsa-mir-6768, hsa-mir-6769a, hsa-mir-6770-1, hsa-mir-6770-3, hsa-mir-6771, hsa-mir-6772, hsa-mir-6775, hsa-mir-6776, hsa-mir-6777, hsa-mir-6778, hsa-mir-6779, hsa-mir-6780a, hsa-mir-6780b,
hsa-mir-6781, hsa-mir-6783, hsa-mir-6785, hsa-mir-6786, hsa-mir-6787, hsa-mir-6789, hsa-mir-6790, hsa-mir-6791, hsa-mir-6792, hsa-mir-6793, hsa-mir-6794, hsa-mir-6797, hsa-mir-6798, hsa-mir-6799, hsa-mir-6800, hsa-mir-6801, hsa-mir-6802, hsa-mir-6803, hsa-mir-6804, hsa-mir-6806, hsa-mir-6807, hsa-mir-6808, hsa-mir-6810, hsa-mir-6812, hsa-mir-6813,
hsa-mir-6814, hsa-mir-6816, hsa-mir-6817, hsa-mir-6818, hsa-mir-6819, hsa-mir-6820, hsa-mir-6821, hsa-mir-6822, hsa-mir-6824, hsa-mir-6825, hsa-mir-6826, hsa-mir-6827, hsa-mir-6829, hsa-mir-6831, hsa-mir-6832, hsa-mir-6834, hsa-mir-6835, hsa-mir-6836, hsa-mir-6837, hsa-mir-6838, hsa-mir-6839, hsa-mir-6840, hsa-mir-6843, hsa-mir-6844, hsa-mir-6845,
hsa-mir-6846, hsa-mir-6847, hsa-mir-6848, hsa-mir-6849, hsa-mir-6850, hsa-mir-6851, hsa-mir-6852, hsa-mir-6853, hsa-mir-6854, hsa-mir-6855, hsa-mir-6856, hsa-mir-6857, hsa-mir-6858, hsa-mir-6859-1, hsa-mir-6859-3, hsa-mir-6861, hsa-mir-6862-1, hsa-mir-6862-2, hsa-mir-6864, hsa-mir-6865, hsa-mir-6866, hsa-mir-6867, hsa-mir-6868, hsa-mir-6869, hsa-mir-6870,
hsa-mir-6871, hsa-mir-6873, hsa-mir-6874, hsa-mir-6877, hsa-mir-6878, hsa-mir-6879, hsa-mir-6881, hsa-mir-6882, hsa-mir-6884, hsa-mir-6885, hsa-mir-6886, hsa-mir-6888, hsa-mir-6889, hsa-mir-6890, hsa-mir-6891, hsa-mir-6892, hsa-mir-6893, hsa-mir-6894, hsa-mir-6895, hsa-mir-7-1, hsa-mir-7106, hsa-mir-7107, hsa-mir-7108, hsa-mir-7109, hsa-mir-7110,
hsa-mir-7111, hsa-mir-7150, hsa-mir-7152, hsa-mir-7161, hsa-mir-744, hsa-mir-760, hsa-mir-761, hsa-mir-762, hsa-mir-766, hsa-mir-769, hsa-mir-7703, hsa-mir-7705, hsa-mir-7706, hsa-mir-7844, hsa-mir-7848, hsa-mir-7851, hsa-mir-7854, hsa-mir-7855, hsa-mir-7856, hsa-mir-7974, hsa-mir-7976, hsa-mir-8055, hsa-mir-8057, hsa-mir-8063, hsa-mir-8064,
hsa-mir-8066, hsa-mir-8072, hsa-mir-8075, hsa-mir-8077, hsa-mir-8086, hsa-mir-874, hsa-mir-877, hsa-mir-885, hsa-mir-921, hsa-mir-922, hsa-mir-92a-1, hsa-mir-92b, hsa-mir-93, hsa-mir-933, hsa-mir-937, hsa-mir-939, hsa-mir-940, hsa-mir-941-1, hsa-mir-941-2, hsa-mir-941-3, hsa-mir-941-4, hsa-mir-941-5, hsa-mir-942, hsa-mir-943, hsa-mir-95,
hsa-mir-98
